Gene list: Golgi vesicle transport (GO:0048193)
Species: Saccharomyces cerevisiae
Database: YeastEnrichr library GO Biological Process 2018
Set type: genes annotated to a Gene Ontology biological process

Genes (66):
KES1, TRS31, YOL107W, YHR022C, RCY1, SEC14, ATG20, GOT1, TRS33, DRS2, COG3, PHO86, AGE1, SED5, COG4, ERP4, DSL1, VPS74, ERP2, SOP4, SFT1, COG1, ATG8, ERP3, COG8,
YKT6, BOS1, ERP1, BUG1, TRS20, COG6, BET3, ERV41, ERP5, CDC28, ERV46, SLY41, ERP6, NEL1, SAR1, COG5, SEC7, YIP1, AGE2, GYP5, GYP8, YPT31, COG7, GCS1, COG2,
COP1, SHR3, RUD3, VTI1, BET4, GRH1, YPT11, YPT32, DSS4, GTS1, YIP3, TRS23, BET5, BET2, GOS1, SLY1
